Organism: Homo sapiens
Source: Probes & Drugs

Targets (5):
- CA1 (carbonic anhydrase 1): inhibitor; biochemical pActivity 4.46
- CA2 (carbonic anhydrase 2): inhibitor; biochemical pActivity 5.9
- SLC12A1 (solute carrier family 12 member 1): inhibitor
- SLC12A2 (solute carrier family 12 member 2): inhibitor
- SLC12A3 (solute carrier family 12 member 3): inhibitor; drug target

Compound: QUINETHAZONE
